TRMO (Homo sapiens): relations recorded in curated interaction databases

TRMO interacts with AURKA (IntAct/BioGRID) [PMID 24412244]; BCL10 (IntAct/BioGRID) [PMID 24412244]; BMPR1A (IntAct/BioGRID) [PMID 24412244]; BUB1 (IntAct/BioGRID) [PMID 24412244]; CCND1 (IntAct/BioGRID) [PMID 24412244]; CD244 (BioGRID) [PMID 33961781]; DCC (IntAct/BioGRID) [PMID 24412244]; DLC1 (IntAct/BioGRID) [PMID 24412244]; EGFR (IntAct/BioGRID) [PMID 24412244]; ERBB2 (IntAct/BioGRID) [PMID 24412244]; FSBP (BioGRID) [PMID 24412244]; GNA13 (BioGRID) [PMID 33961781]; MCC (IntAct/BioGRID) [PMID 24412244]; MLH1 (IntAct/BioGRID) [PMID 24412244]; MYH9 (IntAct/BioGRID) [PMID 28514442]; NDUFA2 (BioGRID) [PMID 33961781]; NRAS (IntAct/BioGRID) [PMID 24412244]; PMS2 (IntAct/BioGRID) [PMID 24412244]; PSMC3 (IntAct/BioGRID) [PMID 26186194, 28514442, 33961781]; PTEN (IntAct/BioGRID) [PMID 24412244]; PTPRJ (IntAct/BioGRID) [PMID 24412244]; RAD54B (IntAct/BioGRID) [PMID 24412244]; RB1 (IntAct/BioGRID) [PMID 24412244]; RHPN2 (IntAct/BioGRID) [PMID 26186194, 28514442, 33961781]; SMAD2 (IntAct/BioGRID) [PMID 24412244].
TRMO interacts with SPATC1L (IntAct/BioGRID) [PMID 32296183]; SRC (IntAct/BioGRID) [PMID 24412244, 33961781]; STAC (IntAct/BioGRID) [PMID 18654987]; STAT5B (IntAct/BioGRID) [PMID 28514442, 33961781]; STK11 (IntAct/BioGRID) [PMID 24412244]; TGFBR2 (IntAct/BioGRID) [PMID 24412244]; TRMT9B (BioGRID) [PMID 33961781]; VPS26B (IntAct/BioGRID) [PMID 28514442, 33961781].